# bud elongation involved in lung branching

Organism: Rattus norvegicus
Source: Gene Ontology annotations
Aspect: biological process
Evidence codes: ISO sequence orthology

The process in which a bud in the lung grows out from the point where it is formed.

Genes annotated directly: acts upstream of or within, ISO (7):
- Fgf10 (fibroblast growth factor 10)
- Fgfr2 (fibroblast growth factor receptor 2)
- Spry2 (sprouty RTK signaling antagonist 2)
- Bmp4 (bone morphogenetic protein 4)
- Rdh10 (retinol dehydrogenase 10)
- Yap1 (Yes1 associated transcriptional regulator)
- Spry1 (sprouty RTK signaling antagonist 1)

Identifier: GO:0060449
Parent terms: is a branch elongation of an epithelium; part of epithelial tube branching involved in lung morphogenesis
